Organism: Canis lupus familiaris
Source: Gene Ontology annotations
Aspect: biological process
Evidence codes: IEA electronic annotation

Genes annotated directly: involved in, IEA (6):
A0A8I3NAH0, DOC2A, DOC2B, RPH3A, RPH3AL, STX1B

GO term: spontaneous neurotransmitter secretion
Neurotransmitter secretion that occurs in the absence of the action of a secretagogue or a presynaptic action potential.
Identifier: GO:0061669
Synonyms: stimulus-independent neurotransmitter secretion
Parent terms: is a neurotransmitter secretion; part of spontaneous synaptic transmission
